Organism: Homo sapiens
Source: TFLink, small-scale evidence

Targets (1):
- FSHB (follicle stimulating hormone subunit beta): inferred by curator [TFe_via_DoRothEA, TRRUST]; PMID 29087512, 15271874, 22458515, 23766128

Transcription factor: LHX3 (LIM homeobox 3)
